Cell type: Innate lymphoid cell, Undefined
Species: Homo sapiens
Database: CellMarker 2.0
Cell Ontology: CL:0001065
Papers: Optimal identification of human conventional and nonconventional (CRTH2 - IL7Rα -) ILC2s using additional surface markers. The Journal of allergy and clinical immunology 2020 (PMID 32032632) | Multidimensional molecular controls defining NK/ILC6 identity in cancers. Seminars in immunology 2020 (PMID 33272899)
Tissue: Undefined
Condition: normal

Marker genes (9):
- GATA3 (GATA binding protein 3): experiment (PMID 32032632)
- IL7Rα: experiment (PMID 32032632)
- CD27 (CD27 molecule): review (PMID 33272899)
- KLRB1 (killer cell lectin like receptor B1): reported as CD161; experiment (PMID 32032632); review (PMID 33272899)
- IL7R (interleukin 7 receptor): reported as CD127; review (PMID 33272899)
- NCR3 (natural cytotoxicity triggering receptor 3): reported as CD337; review (PMID 33272899)
- PTGDR2 (prostaglandin D2 receptor 2): reported as CRTH2; experiment (PMID 32032632)
- PTPRC (protein tyrosine phosphatase receptor type C): reported as CD45; review (PMID 33272899)
- ST2 (suppression of tumorigenicity 2): experiment (PMID 32032632)
